Organism: Rattus norvegicus
Source: Gene Ontology annotations
Aspect: biological process
Evidence codes: IBA biological aspect of ancestor; ISO sequence orthology; ISS sequence or structural similarity

Genes annotated directly (4):
- Skap1 (src kinase associated phosphoprotein 1): involved in, IBA; ISO
- Podxl (podocalyxin-like): involved in, ISS; IBA; ISO
- Cd24 (CD24 molecule): acts upstream of or within, ISO
- Piezo1 (piezo-type mechanosensitive ion channel component 1): involved in, ISS; ISO

Genes annotated directly: involved in, ISO (4):
- Cd3e (CD3 epsilon subunit of T-cell receptor complex)
- Ccl5 (C-C motif chemokine ligand 5)
- Cxcl13 (C-X-C motif chemokine ligand 13)
- Ptk2 (protein tyrosine kinase 2)

GO term: positive regulation of cell-cell adhesion mediated by integrin
Any process that activates or increases the frequency, rate, or extent of cell-cell adhesion mediated by integrin.
Identifier: GO:0033634
Synonyms: positive regulation of cell-cell adhesion mediated by integrin complex
Parent terms: is a positive regulation of cell-cell adhesion; is a positive regulation of cell adhesion mediated by integrin; is a regulation of cell-cell adhesion mediated by integrin
Regulates: positively regulates cell-cell adhesion mediated by integrin
